GO term: sperm individualization
Species: Rattus norvegicus
Database: Gene Ontology annotations
Description: The resolution of the male germline syncytium or cyst into individual gametes by packaging each spermatid into its own plasma membrane.
Identifier: GO:0007291
Parent terms: is a developmental process involved in reproduction; is a cellularization; part of spermatid development
Aspect: biological process
Evidence codes: IBA biological aspect of ancestor; ISO sequence orthology

Genes annotated directly (3):
- Spem3 (SPEM family member 3): involved in, IBA
- Cfap20 (cilia and flagella associated protein 20): involved in, IBA
- Spem1 (spermatid maturation 1): acts upstream of or within, ISO
